# N,N-dimethylaniline monooxygenase activity

Organism: Pseudomonas aeruginosa PAO1
Source: Gene Ontology annotations
Aspect: molecular function
Evidence codes: IEA electronic annotation

Catalysis of the reaction: N,N-dimethylaniline + NADPH + H+ + O2 = N,N-dimethylaniline N-oxide + NADP+ + H2O.

Genes annotated directly (3):
- PA1208 (hypothetical protein): enables, IEA
- PA1538 (flavin-containing monooxygenase): enables, IEA
- PA2097 (flavin-binding monooxygenase): enables, IEA

Identifier: GO:0004499
Synonyms: dimethylaniline monooxygenase (N-oxide-forming) activity; methylphenyltetrahydropyridine N-monooxygenase activity
Parent terms: is a oxidoreductase activity, acting on paired donors, with incorporation or reduction of molecular oxygen, NAD(P)H as one donor, and incorporation of one atom of oxygen
